Organism: Gallus gallus
Source: miEAA, miRBase Seed family mature

microRNAs (1):
- gga-miR-1715-3p

microRNA set: GACACUG
